Organism: Drosophila melanogaster
Source: FlyEnrichr library GO Biological Process GeneRIF Predicted zscore
Set type: genes predicted for the term from their co-expression with genes already linked to it

Genes (14):
- Acn (Acinus)
- Atac2 (Ada2a-containing complex component 2)
- Brf (Brf RNA polymerase III subunit)
- Cap-D2 (CAP-D2 condensin subunit)
- kuz (kuzbanian)
- Lam (Lamin)
- pod1 (pod1 coronin)
- Prp40 (pre-mRNA processing factor 40)
- Src42A (Src oncogene at 42A)
- sti (sticky)
- su(f) (suppressor of forked)
- Vang (Van Gogh)
- Wnt5 (Wnt oncogene analog 5)
- XNP (XNP)

Gene list: stem cell fate determination (GO:0048867)
